PD083350
Homo sapiens, Probes & Drugs

Targets (35):
- AURKA (aurora kinase A): biochemical pActivity 6.05
- AURKB (aurora kinase B): biochemical pActivity 6.14
- CHEK2 (checkpoint kinase 2): biochemical pActivity 7.0
- CYP1A1 (cytochrome P450 family 1 subfamily A member 1): biochemical pActivity 6.05
- CYP1A2 (cytochrome P450 family 1 subfamily A member 2): biochemical pActivity 6.05
- CYP1B1 (cytochrome P450 family 1 subfamily B member 1): biochemical pActivity 6.05
- CYP2A13 (cytochrome P450 family 2 subfamily A member 13): biochemical pActivity 6.05
- CYP2A6 (cytochrome P450 family 2 subfamily A member 6): biochemical pActivity 6.05
- CYP2A7 (cytochrome P450 family 2 subfamily A member 7): biochemical pActivity 6.05
- CYP2B6 (cytochrome P450 family 2 subfamily B member 6): biochemical pActivity 6.05
- CYP2C18 (cytochrome P450 family 2 subfamily C member 18): biochemical pActivity 6.05
- CYP2C19 (cytochrome P450 family 2 subfamily C member 19): biochemical pActivity 6.05
- CYP2C8 (cytochrome P450 family 2 subfamily C member 8): biochemical pActivity 6.05
- CYP2C9 (cytochrome P450 family 2 subfamily C member 9): biochemical pActivity 6.05
- CYP2D6 (cytochrome P450 family 2 subfamily D member 6 (gene/pseudogene)): biochemical pActivity 5.0
- CYP2E1 (cytochrome P450 family 2 subfamily E member 1): biochemical pActivity 6.05
- CYP2F1 (cytochrome P450 family 2 subfamily F member 1): biochemical pActivity 6.05
- CYP2J2 (cytochrome P450 family 2 subfamily J member 2): biochemical pActivity 6.05
- CYP2R1 (cytochrome P450 family 2 subfamily R member 1): biochemical pActivity 6.05
- CYP2S1 (cytochrome P450 family 2 subfamily S member 1): biochemical pActivity 6.05
- CYP2U1 (cytochrome P450 family 2 subfamily U member 1): biochemical pActivity 6.05
- CYP2W1 (cytochrome P450 family 2 subfamily W member 1): biochemical pActivity 6.05
- CYP3A4 (cytochrome P450 family 3 subfamily A member 4): biochemical pActivity 6.05
- CYP3A43 (cytochrome P450 family 3 subfamily A member 43): biochemical pActivity 6.05
- CYP3A5 (cytochrome P450 family 3 subfamily A member 5): biochemical pActivity 6.05
- CYP3A7 (cytochrome P450 family 3 subfamily A member 7): biochemical pActivity 6.05
- CYP4A11 (cytochrome P450 family 4 subfamily A member 11): biochemical pActivity 6.05
- CYP4A22 (cytochrome P450 family 4 subfamily A member 22): biochemical pActivity 6.05
- CYP4B1 (cytochrome P450 family 4 subfamily B member 1): biochemical pActivity 6.05
- CYP4F2 (cytochrome P450 family 4 subfamily F member 2): biochemical pActivity 6.05
- CYP4F3 (cytochrome P450 family 4 subfamily F member 3): biochemical pActivity 6.05
- CYP4F8 (cytochrome P450 family 4 subfamily F member 8): biochemical pActivity 6.05
- PLK2 (polo like kinase 2): biochemical pActivity 5.0
- PLK4 (polo like kinase 4): biochemical pActivity 7.05
- TTK (TTK protein kinase): biochemical pActivity 8.54; cellular pActivity 6.38
